Relations of Homo sapiens TNIP3 in MSigDB transcription factor motif sets, through Pathway Commons

TNIP3 has its expression controlled by BACH1; ELF1; IL10; JUN; LEF1; NR3C1; PGR; TGIF1.